Organism: Mus musculus
Source: MSigDB 2026.2.Mm, Mammalian Phenotype Ontology

Members (7):
- Brs3 (bombesin-like receptor 3)
- Hrh3 (histamine receptor H3)
- Il1r1 (interleukin 1 receptor, type I)
- Lepr (leptin receptor)
- Npy2r (neuropeptide Y receptor Y2)
- Pik3c2a (phosphatidylinositol-4-phosphate 3-kinase catalytic subunit type 2 alpha)
- Pomc (pro-opiomelanocortin-alpha)

Gene set: MP_DECREASED_RESPONSE_TO_LEPTIN
less than the expected ability of leptin to modulate energy intake and energy expenditure
Exact source: MP:0014441
